Organism: Homo sapiens
Source: DisGeNET, all sources
Class: Neoplastic Process

Score below 0.1, mostly text-mined (9):
- KRAS (KRas proto-oncogene, GTPase)
- EGFR (epidermal growth factor receptor)
- EIF4E (eukaryotic translation initiation factor 4E)
- ABCB1 (ATP binding cassette subfamily B member 1)
- SPARC (secreted protein acidic and cysteine rich)
- THAS (thoracoabdominal syndrome)
- VDR (vitamin D receptor)
- SLC25A13 (solute carrier family 25 member 13)
- TBC1D9 (TBC1 domain family member 9)

Disease: Refractory Colorectal Carcinoma
UMLS: C4688318
